# isthmus

Organism: Caenorhabditis elegans
Source: WormEnrichr library Anatomy AutoRIF Predicted zscore
Set type: genes predicted for the term from their co-expression with genes already linked to it

Genes (200):
abts-3, acy-1, acy-3, aex-3, agr-1, apl-1, asd-2, atgp-1, B0198.3, bam-2, bug-1, C02B10.3, C11E4.6, C29H12.6, C35E7.4, camt-1, cca-1, ccb-1, cdh-1, cdh-3, cfi-1, che-12, che-3, chts-1, cla-1,
clc-6, clc-8, clip-1, cpna-5, ctbp-1, cutl-26, daf-19, ddr-2, dep-1, dgk-1, dlk-1, dsh-1, dyc-1, dys-1, egl-10, egl-15, egl-19, egl-30, egl-44, egl-8, eri-12, exc-5, exc-7, F10E7.9, F10G8.8,
F11D5.1, F14B8.5, F14B8.6, F25F8.1, F26F12.3, F28E10.1, F32B5.7, F33G12.6, F42C5.9, F43B10.1, F54E4.3, F57A8.1, feh-1, fln-2, fmi-1, fmil-1, frm-3, gar-3, gbb-1, gfrl-1, gid-2, gogo-1, hda-4, hif-1, hlb-1,
hlh-30, hum-4, ikb-1, inx-1, inx-10, inx-5, jac-1, jmjd-3.1, jnk-1, jph-1, K02A6.3, K05F1.6, K09F5.6, kin-29, klc-2, kpc-1, lad-2, ldb-1, lin-14, lin-17, lin-2, lin-59, lntl-1, ltd-1, M02E1.1,
madd-2, max-1, mig-10, mig-39, mlk-1, mpz-1, mrp-1, ncam-1, nep-21, nep-26, nhr-1, nhr-40, nlg-1, nlr-1, nrx-1, pac-1, pat-2, pef-1, pitp-1, plc-1, plx-2, pqn-18, ptp-1, ptp-3, ptr-5,
rga-5, rgs-6, rhgf-1, rig-1, rig-3, rpm-1, rrc-1, rsf-1, sad-1, sem-4, shn-1, slo-1, sma-9, soc-2, spc-1, spv-1, sup-37, syd-1, syd-2, syd-9, syg-1, syg-2, T01D3.3, T13H5.1, T14B1.1,
T23F2.2, T28D6.4, tag-278, tax-6, tmc-2, tmem-24, tom-1, tpa-1, ttx-1, uig-1, unc-1, unc-10, unc-103, unc-115, unc-13, unc-14, unc-16, unc-2, unc-36, unc-41, unc-43, unc-44, unc-49, unc-53, unc-68,
unc-70, unc-73, unc-79, unc-80, unc-82, unc-83, unc-9, vab-10, vab-3, W03G11.4, W06H8.6, wdfy-3, wdr-62, Y34B4A.4, Y43F8C.3, Y64G10A.7, Y67D8C.9, Y73F8A.5, Y97E10AR.1, zag-1, ZC190.4, zfh-2, ZK265.7, ZK287.1, zoo-1
